# rno-miR-216a-5p

Organism: Rattus norvegicus
Source: miRDB v6.0
Method: targets predicted by MirTarget, scored from 50 to 100; a score above 80 is most likely real

Predicted targets, score 80 to 90 (27):
Snip1, Zbtb4, Clec1a, F8, Nhlh2, Morc3, Rsbn1, Hmgb1, Ugdh, Lrrc4c, Pi15, Slc20a1, Cd209d, Gpr174, Ercc8, Cpsf6, Ranbp10, Prickle1, Gata1, Lcp2, Txlng, Msl3, Gstcd, Lrrc28, Plagl1,
Fahd1, Ccnj

Predicted targets, score 90 to 100 (13):
Zbtb2, Aspm, Spink5, Ttc9, Zfyve28, Hook1, Adss2, Zbtb6, Rps6ka5, Rab40b, Tmem170a, Klf9, Csk

Transcript models since retired from RefSeq, score 80 or more (1):
- NM_001106635
